Organism: Sus scrofa
Source: Gene Ontology annotations
Aspect: biological process
Evidence codes: IBA biological aspect of ancestor; IEA electronic annotation

Genes annotated directly (2):
- ASTN1 (astrotactin 1): involved in, IBA
- NLGN3 (neuroligin 3): involved in, IBA

Genes annotated directly: involved in, IEA (5):
RET NLGN1 CDK5R1 ITGB2 ITGAL

GO term: neuron cell-cell adhesion
The attachment of a neuron to another cell via adhesion molecules.
Identifier: GO:0007158
Synonyms: neuron adhesion; neuronal cell adhesion
Parent terms: is a cell-cell adhesion
